Organism: Drosophila melanogaster
Source: FlyBase phenotype annotations (phenotypic class, or the anatomical structure affected)

Genes whose perturbation gives this phenotype (1):
- osk (oskar): osk<unspecified> (oogenesis) PMID:33798537

Phenotype: gamma-tubulin complex
